regulation of iron-sulfur cluster assembly
Arabidopsis thaliana, Gene Ontology annotations

Any process that modulates the frequency, rate or extent of iron-sulfur cluster assembly.

Identifier: GO:1903329
Parent terms: is a regulation of cellular component biogenesis; is a regulation of cellular component organization
Regulates: regulates iron-sulfur cluster assembly
Aspect: biological process
Evidence codes: IMP mutant phenotype

Genes annotated directly (1):
- FH (frataxin-like protein): acts upstream of or within, IMP PMID:26517126
